Organism: Homo sapiens
Source: CellMarker 2.0
Tissue: Blood
Condition: Chronic myeloid leukemia

Marker genes (1):
- CD19 (CD19 molecule): experiment (PMID 33168949)

Cell type: Lymphoid cell, Blood, Chronic myeloid leukemia
Cell Ontology: CL:0001065
Papers: Characterization of p190-Bcr-Abl chronic myeloid leukemia reveals specific signaling pathways and therapeutic targets. Leukemia 2020 (PMID 33168949)
